# BL1777 (C21orf7)

Organism: Homo sapiens
Source: Harmonizome dataset NURSA Protein Complexes
Set type: protein complex
Association: protein-protein complex associations by identification of protein in complex recovered using IP-MS
Measurement: protein complex by immuno-precipitation followed by mass spectrometry

Genes (147):
ABCF1, ACTB, AIP, ALDOA, ANLN, APPL1, APRT, ARF6, ARHGEF1, ARHGEF2, ARL1, ATP6V1H, C1QBP, C4B, CAND1, CCAR1, CDC42EP4, CDK2, CKAP5, CLASP2, CNOT1, COPA, CSE1L, CTNNA2, CUL4A,
DCD, DCTN1, DDX19A, DIAPH3, DNM1L, DNM2, DYNC1H1, DYNC1I2, EEF1A1, EIF2S3, EIF4A3, EIF5A2, ENO1, EPRS1, EXOC4, FASN, FEN1, FIS1, FLNA, GAPDH, GCN1, GIGYF2, GPHN, GTF2I, H2AZ2,
H4C5, HCFC1, HDLBP, HLTF, HNRNPU, HRNR, HSP90AA1, HSP90AB1, HSP90B1, HSPA5, HSPD1, IARS1, IPO4, IPO7, IPO9, IQGAP1, KHSRP, KIF23, KIFC1, KPNB1, KTN1, LACRT, LCN1, LMNA, MAP2K1,
MATR3, MOB1A, MOS, MSH2, MSH6, MYH9, MYL12B, NACA, NCAPG, NCBP1, NDRG1, NIBAN2, NUCLEOLIN, NUDT21, NUMA1, NUP205, NUP93, PARK7, PARP1, PCBP1, PCBP2, PCMTD1, PDCD6IP, PDHX, PDIA6,
PDS5A, PFKP, POLDIP3, PPIB, PRDX1, PSMB6, PSMD10, RACGAP1, RAVER1, RNH1, RPL12P38, RPS14, RPS25, RUVBL1, S100A13, S100A6, S100P, SAR1A, SERBP1, SH3GL2, SMARCC2, SMC2, SMC3, SNX3, STAT3,
SUMO2, TAGLN2, TEAD4, TLN1, TNPO1, TPR, TRIP13, TTK, TUBA1B, TUBA4A, TUBB, TUBB3, TUBB4B, TXN, UBA1, UBL4A, UBR4, USO1, USP2, VIM, WNK1, XPO1
